JAGN1 (Homo sapiens): relations recorded in MSigDB transcription factor motif sets

JAGN1 has its expression controlled by ELK1; NRF1.